# G protein-coupled receptor internalization

Organism: Macaca mulatta
Source: Gene Ontology annotations
Aspect: biological process
Evidence codes: IBA biological aspect of ancestor; IEA electronic annotation

The process that results in the uptake of a G protein-coupled receptor into an endocytic vesicle.

Genes annotated directly (6):
- DRD3 (dopamine receptor D3): involved in, IEA
- ARRB1 (arrestin beta 1): involved in, IEA; IBA
- ARRB2 (arrestin beta 2): involved in, IEA; IBA
- ADM (adrenomedullin): involved in, IEA
- ARR3 (arrestin 3): involved in, IBA
- SAG (S-antigen visual arrestin): involved in, IBA

Identifier: GO:0002031
Synonyms: G-protein coupled receptor internalization
Parent terms: is a receptor internalization; part of desensitization of G protein-coupled receptor signaling pathway
